Organism: Candida albicans SC5314
Source: Gene Ontology annotations
Aspect: biological process
Evidence codes: IEA electronic annotation

Genes annotated directly (1):
- HEM3 (hydroxymethylbilane synthase): acts upstream of or within, IEA

GO term: obsolete peptidyl-pyrromethane cofactor linkage
OBSOLETE. The covalent binding of a pyrromethane (dipyrrin) cofactor to protein via the sulfur atom of cysteine forming dipyrrolylmethanemethyl-L-cysteine.
Identifier: GO:0018160
Synonyms: peptidyl-pyrromethane cofactor linkage via dipyrrolylmethanemethyl-L-cysteine
